Organism: Homo sapiens
Source: Enrichr library Rummagene kinases
Set type: gene sets mined from supplementary tables of open-access papers
Resource: https://rummagene.com/

Genes (220):
AMY1C PTPRF WRN PTPRM TTC8 BCHE PPA2 RBIS POLK NCAPG2 APIP SERPINB6 ZNF670 DYSF SFT2D1 PLEC RTEL1 DHRS13 MTRF1L SCRIB KATNIP IP6K2 LLGL1 XPNPEP3 NRCAM
PLEKHO2 DCXR DLG2 ZSCAN21 FIGNL1 DIS3 SLC66A3 TMEM218 ZNF280D CCT8 RNMT TBC1D31 MND1 PRMT2 NSF SCYL3 ZNF449 BMP2 COL16A1 RBL1 RABL2A PARD3 HROB NR2C2AP PLCD1
NEU3 FANCE TRIP4 ROBO3 PANX2 NEK1 ARHGEF12 MDM4 MTRR RRN3P2 MDC1 ITGA6 PDLIM2 RABL2B XRN1 NEK3 DENND3 WHR1 SRA1 FUT9 RNPC3 ST7L NUBP2 USP8 PPP4R1
INTS12 AMY1A MORN1 MMP10 TM7SF3 ZNF561 WDHD1 TRIM65 CCHCR1 SUGT1 RPS6KB2 ACOT9 AMY1B DLG3 ADCYAP1R1 OS9 ADD3 CYP2R1 PPFIA2 SYNE1 CD46 PTPN4 NAGLU TASOR2 RNASET2
CCDC136 DMAC2 TET1 GALE LRRC7 SULF1 CFAP119 KLHL24 RITA1 ZNF23 TCTN2 DYNC2H1 SHANK2 MKI67 TMEM44 AMY2A FN1 TXNDC11 TCERG1 CASP3 OSBPL6 OSBPL9 MEGF11 MADD PCM1
ZNF780A FSTL5 TOMT TRPM4 SNRNP70 ZNF266 NADSYN1 AK9 ANKDD1A MINDY1 AMACR CYGB FCHO1 FLNB NIN AMY2B THEM4 PLSCR3 WHAMM SLC3A2 COL25A1 CHPF2 PRRC2C AXIN1 SLC25A14
PATJ RRN3 KIF21A NEXN FHOD3 OCEL1 PTPN3 SCAPER PPIP5K1 MPPE1 NPNT DMAC2L NRXN1 EXOC6 CRTC2 TRMT1 KLHL5 SLC29A2 SH3YL1 OCIAD1 PIK3IP1 MTCL1 LRTOMT TBX3 PSTK
MAPDA RGS7 SKA3 PRUNE1 GPRASP1 EXOG ITGA7 IGSF3 UNC5C ABCD4 LRP8 WWP2 THADA DMD ZNF239 CRIM1 RANBP17 TTC7A STAG2 GAB1 SLAIN1 ABHD6 USP53 LTBP1 SLC30A6
ANKS3 TOP3A SORBS2 CAMTA1 XRRA1 SLC27A3 ACSF3 ARHGEF25 C1QTNF3 OGFOD3 ZFAND4 FRAS1 PCNT ARMCX5 CHCHD7 CAST GRIP1 TEFM ZNF562 FCGRT

Gene set: PMC10107781-NAN-49-0-s001.xlsx-FarLine Exon Skipping DM1 Vs WT-gene Symbol DMPK
Study: PMC10107781
